microRNA set: sensory perception of pain
Species: Homo sapiens
Database: miEAA, miRPathDB GO Biological process mature

microRNAs (5):
hsa-miR-126-3p, hsa-miR-9-3p, hsa-miR-196b-5p, hsa-miR-199a-3p, hsa-miR-4710
